MAP kinase activity (GO:0004707)
Danio rerio, FishEnrichr library GO Molecular Function 2018

Set type: genes annotated to a Gene Ontology molecular function

Genes (17):
mapk4, mapk12b, gipc1, mapk13, mapk11, mapk14a, mapk10, mapk1, mapk3, mapk8b, mapk9, mapk6, mapk7, zgc:171775, mapk14b, mapk15, mapk12a
